ST6GALNAC5 (Homo sapiens): relations recorded in curated interaction databases

ST6GALNAC5 interacts with FBP1 (IntAct/BioGRID) [PMID 26186194, 28514442, 33961781]; FBXO2 (IntAct/BioGRID) [PMID 26186194, 28514442, 33961781]; JMJD8 (BioGRID) [PMID 26186194, 33961781].